Disease: aplasia cutis congenita
Species: Homo sapiens
Database: GenCC gene-disease validity submissions
Identifier: MONDO:0007145

Genes (5):
- BMS1 (BMS1 ribosome biogenesis factor): limited (autosomal dominant, Labcorp Genetics (formerly Invitae)) PMID:245022 PMID:23785305; supportive (autosomal dominant, Orphanet) PMID:23785305; strong (autosomal dominant, G2P) PMID:23785305
- DLL4 (delta like canonical Notch ligand 4): supportive (autosomal dominant, Orphanet) PMID:26299364
- ITGB4 (integrin subunit beta 4): supportive (autosomal dominant, Orphanet) PMID:31184804
- PLEC (plectin): supportive (autosomal dominant, Orphanet) PMID:31184804
- UBA2 (ubiquitin like modifier activating enzyme 2): supportive (autosomal dominant, Orphanet) PMID:32758660
